Phenotype: spores resistant to ionizing radiation
Species: Schizosaccharomyces pombe
Database: PomBase single-locus phenotype annotations
Description: A cell phenotype in which spores germinate to a greater extent than wild type following exposure to ionizing radiation.
Identifier: FYPO:0004782
Synonyms: resistant to ionizing radiation in spore phase; spores resistant to IR
Parent terms: is a abnormal cell phenotype

Genes whose perturbation gives this phenotype (1):
- xlf1 (XRCC4-like factor xlf1): xlf1+ (wild_type, Overexpression, cell growth assay) PMID:25533340
